Gene list: Negative Regulation of Nuclear Division (GO:0051784)
Species: Homo sapiens
Database: Enrichr library GO Biological Process 2026
Set type: genes annotated to a Gene Ontology biological process
Resource: http://www.geneontology.org/

Genes (10):
BMP4, BMP7, CHEK1, DMRT1, FBXO43, FBXO5, NANOS2, NME6, TOM1L1, TOM1L2
